Organism: Rattus norvegicus
Source: Gene Ontology annotations
Aspect: cellular component
Evidence codes: IEA electronic annotation; ISO sequence orthology

Genes annotated directly (2):
- Numa1 (nuclear mitotic apparatus protein 1): located in, IEA; ISO
- Gpsm2 (G-protein signaling modulator 2): located in, ISO

GO term: lateral cell cortex
The region directly beneath the plasma membrane of the lateral portion of the cell.
Identifier: GO:0097575
Parent terms: is a cell cortex region; part of lateral part of cell
